Phenotype: prothoracic coxa
Species: Drosophila melanogaster
Database: FlyBase phenotype annotations (phenotypic class, or the anatomical structure affected)
Description: The coxa of the prothoracic leg. It is much larger than the coxae of the other two legs.
Identifier: FBbt:00004664
Synonyms: T1 coxa
Parent terms: is a coxa; part of prothoracic leg
Child terms with annotated genes: prothoracic coxal trichoid sensillum (1); prothoracic coxal bristle (1)

Genes whose perturbation gives this phenotype (1):
- app (approximated): app<2>

Further genes annotated to more specific terms (1):
tsh
